Organism: Rattus norvegicus
Source: Rat Genome Database disease ontology annotations
Evidence codes: IAGP association of genotype and phenotype; ISO sequence orthology; ISS sequence or structural similarity

Genes annotated directly (5):
- Aspa (aspartoacylase): IAGP PMID:15857674; ISO from OMIM; ISO from ClinVar PMID:10909858; 2 more | susceptibility, ISO PMID:8252036
- Cspg4 (chondroitin sulfate proteoglycan 4): ISO PMID:19739253
- Glud1 (glutamate dehydrogenase 1): ISO PMID:15016427
- Sod2 (superoxide dismutase 2): ISS from MouseDO
- Spata22 (spermatogenesis associated 22): ISO from ClinVar PMID:25741868

Disease: Canavan disease
A leukodystrophy characterized by onset in early infancy, atonia of neck muscles, hypotonia, hyperextension of legs and flexion of arms, blindness, severe mental defect, megalocephaly, and death by 18 months on the average that has material basis in homozygous or compound heterozygous mutation in ASPA gene encoding aspartoacylase on chromosome 17p13.
Identifier: DOID:3613
Synonyms: ACY2 deficiency; Aminoacylase 2 Deficiency; ASPA Deficiency; Aspartoacylase Deficiency; Aspartoacylase Deficiency Disease; ASP Deficiency
Parent terms: is a autosomal recessive disease; is a leukodystrophy; is a Nervous System Heredodegenerative Disorders
